Organism: Rattus norvegicus
Source: miEAA, KEGG mature

microRNAs (24):
rno-miR-1-3p, rno-miR-133a-5p, rno-miR-141-3p, rno-miR-146a-5p, rno-miR-152-3p, rno-miR-15b-5p, rno-miR-16-5p, rno-miR-17-5p, rno-miR-181c-5p, rno-miR-190a-5p, rno-miR-199a-5p, rno-miR-203a-3p, rno-miR-20a-5p, rno-miR-21-5p, rno-miR-24-3p, rno-miR-27a-3p, rno-miR-27b-3p, rno-miR-290, rno-miR-29a-3p, rno-miR-34a-5p, rno-miR-350, rno-miR-351-3p, rno-miR-98-5p, rno-miR-9a-5p

microRNA set: NOD-like receptor signaling pathway
